GO term: positive regulation of branching morphogenesis of a nerve
Species: Sus scrofa
Database: Gene Ontology annotations
Description: Any process that activates or increases the frequency, rate or extent of branching morphogenesis of a nerve.
Identifier: GO:1905492
Synonyms: up regulation of branching morphogenesis of a nerve; up-regulation of branching morphogenesis of a nerve; upregulation of branching morphogenesis of a nerve
Parent terms: is a positive regulation of developmental process; is a positive regulation of multicellular organismal process; is a regulation of branching morphogenesis of a nerve
Regulates: positively regulates branching morphogenesis of a nerve
Aspect: biological process
Evidence codes: IEA electronic annotation

Genes annotated directly (1):
- MAP3K13 (mitogen-activated protein kinase kinase kinase 13): involved in, IEA
